Organism: Homo sapiens
Source: miEAA, GO Annotations indirect mature

microRNAs (15):
- hsa-miR-125b-5p
- hsa-miR-192-5p
- hsa-miR-215-5p
- hsa-miR-218-5p
- hsa-miR-26b-5p
- hsa-miR-3977
- hsa-miR-4643
- hsa-miR-4666b
- hsa-miR-5008-3p
- hsa-miR-636
- hsa-miR-654-3p
- hsa-miR-6737-3p
- hsa-miR-6889-3p
- hsa-miR-7157-3p
- hsa-miR-8485

microRNA set: 25-hydroxycholecalciferol-23-hydroxylase activity (GO:0062180)
